Gene set: 12086872-Table11b
Species: Homo sapiens
Database: Enrichr library GeneSigDB
Study: PMID:12086872
Set type: gene signatures transcribed from tables of published papers
Resource: https://pubmed.ncbi.nlm.nih.gov/22110038/

Genes (34):
AFF1, AGAP1, APOBEC3G, BCL7A, CD34, CHST2, CLTC, CNR1, CTNS, EHBP1, FCGR2A, GLDC, IGF2, IQGAP1, ITGA6, LCP1, LGR5, LHFPL2, LIMK2, LSS, MEF2A, MPPED2, PCDH9, PDGFRA, PLTP,
PTGDR, PTPRM, RAC2, RXRA, SATB2, SLC9A7, SMAD7, TLE4, TRAF3IP2
